Gene set: glutamate
Species: Homo sapiens
Database: Harmonizome dataset Phosphosite Textmining Biological Term Annotations
Set type: biological term
Association: protein-biological term associations by occurrence of biological term in abstracts of publications describing phosphosite on protein
Measurement: association by text-mining

Genes (178):
ABI1 ACACA ADORA3 AGO2 AICDA AKT1 AMPH APOBEC3G ASIC1 AURKA BCKDHA BRCA2 CACNA1B CACNG2 CAMK2A CAMK2B CBL CDK5 CDK9 CDKN1A CDKN2D CKAP4 CLASP2 CPEB1 CREB1
CSNK1E CYCS DAG1 DAPK1 DLG1 DLG4 DNM1 DPYSL2 DYRK1A EEF2 EGFR EIF2AK2 EIF2S1 EIF4B EIF4E EIF4EBP1 ELK1 EPHA4 EPHB2 ERBB4 ETV6 FLOT1 FMR1 FOSB FOXO4
G3BP1 GABBR2 GABRB1 GABRB3 GABRG2 GAD2 GPHN GRIA1 GRIA2 GRIA3 GRIA4 GRID2 GRIK2 GRIK5 GRIN1 GRIN2A GRIN2B GRIP1 GRM1 GRM2 GRM3 GRM5 GRM7 GSK3A GSK3B
H3-3B H3C1 HEXIM1 IBSP IKBKG ILK IRAK1 IRAK4 IRF3 IRS1 ITGB2 ITPR1 JAK2 KALRN KCNA1 KCNA4 KCNB1 KCNC1 KCND2 LIMK2 LRP4 MAP2 MAP2K1 MAP2K2 MAPK1
MAPK3 MAPK4 MAPT MARCKS MDM4 MGP MOS MSN MTOR MYF5 NCAM1 NCF1 NDUFA1 NEFH NET1 NOS1 NOS3 NPR1 NPR2 NR1H4 NTRK2 NUP210 PAK1 PARP1 PDE4D
PDHA1 PDHA2 PDPK1 PFKFB2 PFKFB3 PLEK PLK2 PPP1R1A PPP1R1B PPP1R9B PPP2CA PRKAA1 PRKCI PRKCZ PSEN2 PSMC5 PTK2 PTK2B PTPN5 RAF1 RCC1 RHOA RIGI RNF7 RPS6
RPS6KA3 RPS6KB1 RYR2 SCN1B SCN2A SH2B1 SLC12A5 SLC18A3 SLC1A1 SLC1A2 SLC1A6 SLC38A3 SRC SRF STAT3 STX1A STXBP1 SYN1 SYNGAP1 SYP TEK TH TNNT2 TOB1 TRPC6
TTN VAMP7 WASF1
